Mineralocorticoid Excess Syndrome, Apparent
Homo sapiens, Harmonizome dataset DisGeNET Gene-Disease Associations

Link: https://www.disgenet.org/browser/0/1/0/C0342488
Set type: disease
Association: gene-disease associations curated from genetic association studies
Measurement: genetic association by data aggregation from genome-wide association and other genetic association studies

Genes (8):
NR3C2, KNSTRN, CFTR, HSD11B1, SLC26A3, SLC26A4, HSD11B2, REN
